Organism: Schizosaccharomyces pombe
Source: PomBase single-locus phenotype annotations

Genes whose perturbation gives this phenotype (5):
- isp7 (2-oxoglutarate-Fe(2+) oxygenase superfamily protein): isp7delta (deletion, cell growth assay) PMID:24344203
- rhb1 (Rheb GTPase Rhb1): rhb1-V17G (amino_acid_mutation, Not assayed or wild type, cell growth assay) PMID:16262791; rhb1-K120R (amino_acid_mutation, Not assayed or wild type, cell growth assay) PMID:16262791; rhb1-N153T (amino_acid_mutation, Not assayed or wild type, cell growth assay) PMID:16262791; 1 more
- shr3 (chaperone protein Shr3): shr3delta (deletion, cell growth assay) PMID:11069779
- tor2 (TORC1 serine/threonine protein kinase Tor2): tor2+ (wild_type, Overexpression, cell growth assay) PMID:17179073
- tsc2 (Rheb GAP, tuberin Tsc2): tsc2delta (deletion, cell growth assay) PMID:24344203; tsc2delta (deletion, cell growth assay) PMID:17179073

Phenotype: resistance to L-thialysine
An increased chemical resistance phenotype observed in the vegetative growth phase of the life cycle in which cells grow in the presence of a higher concentration of L-thialysine than normal.
Identifier: FYPO:0001524
Synonyms: resistance to L-thialysine during vegetative growth; resistant to L-thialysine
Parent terms: is a increased resistance to chemical during vegetative growth
